# morphine receptor activity

Organism: Sus scrofa
Source: Gene Ontology annotations
Aspect: molecular function
Evidence codes: IBA biological aspect of ancestor; ISS sequence or structural similarity

Combining with morphine (17-methyl-7,8-didehydro-4,5alpha-epoxymorphinan-3,6alpha-diol), and transmitting the signal across the membrane by activating an associated G-protein.

Genes annotated directly (1):
- OPRM1 (opioid receptor mu 1): enables, ISS; IBA

Identifier: GO:0038047
Parent terms: is a G protein-coupled opioid receptor activity
